Organism: Homo sapiens
Source: DSigDB
Evidence: kinase inhibitor profiling, GSK panel

Targets (1):
- ROCK1 (Rho associated coiled-coil containing protein kinase 1): 9.91% of control activity at 1uM

Compound: GSK270822A
